# WT1 20215353 CHIPCHIP NEPHRONPROGENITOR MOUSE

Organism: Mus musculus (genes given as human orthologs)
Source: ChEA3, literature ChIP-seq library
Content: genes bound by the factor in one published ChIP-seq study

Putative targets (1451):
RCSD1, GRIFIN, ARID5B, CYS1, TMEM106B, MNT, MERTK, KLF9, IKBKE, NFKB2, SGCB, PRKAR2B, ERC2, FIP1L1, PLCB3, IMPA2, TESK1, VTI1B, ZFR, HIP1R, YWHAE, CERS5, PRKG2, VDR, TPD52L1,
GTPBP3, CHRD, SYNC, HOXD9, DBNDD2, PHF23, BUB1B, TIMELESS, PARVA, HDAC2, RTL5, COPZ2, SETD5, ZBTB37, EIF1, PALS1, BRI3, JPH4, MIB1, DNAJC4, PDGFB, SINHCAF, SEMA4G, MRGPRE, DNAJC7,
GLI1, SMPD1, IGF2BP1, GRIA3, SQSTM1, SHF, GSE1, TGFBI, CLSTN1, CSNK2A1, H1-2, CRABP2, RUFY4, RAB10, BNIP1, MLLT6, SALL1, APBB1, GAD2, H2AZ1, CUL5, CSNK1A1, LGALS1, PRKCH, RAPGEF3,
UBL3, LEF1, GRM7, ANTXR2, TMSB4X, HNRNPD, SLX4, SMO, MMP14, PUM2, CALM2, DYNLL1, GDF10, PEA15, FBN2, NINJ1, ATXN2, DHX29, EPHB1, LIN7B, PHKA1, CAMTA2, MYO9B, STX16, PPP5C,
UCP2, S1PR2, TOP1, USP14, CCDC92, TDRKH, CAPN1, HOXB9, PGRMC1, BMP2K, SULF2, BRWD1, PRP4K, BAHD1, MICAL1, TEF, SH3GLB1, IMPDH2, EYA4, FARP2, KDM6A, PDGFC, HIVEP1, DDIT3, KDM6B,
B3GALNT2, WDFY1, GRB14, SREBF2, KCNJ2, HIBADH, CXXC5, MXI1, PCMT1, UCHL3, LRRC8D, HNF1B, GABRA1, UNC13A, DUSP1, PARP1, SHOX2, MIDN, SLCO3A1, TIFA, SCYL3, PYGL, RAD51C, MARVELD1, MAFB,
GPHN, SUGCT, RRAD, INHBB, NFIA, KPNA4, SLC31A2, MMD, PPM1E, GPSM3, PPP2R1A, TMEM237, DHRS3, TMEM86A, PTPN12, ARID1A, TCF23, PHKA2, HOXD10, TBC1D2B, SIVA1, B4GALNT3, MYO1B, EMP1, SPRY2,
SMARCA5, SCAF11, WT1, NPTX1, CNNM4, VPS25, POLD4, NAB1, PIN1, IFNGR1, NIBAN1, ARPC5L, ISYNA1, DES, SLC29A1, LDLRAP1, EGR3, PRICKLE3, KLF10, SH3BGRL3, PDE3B, ELK3, SYVN1, ETF1, SH3PXD2A,
CHIC2, AR, RBBP7, AP2A2, TMEM178A, KANK1, PTBP1, VLDLR, CHEK1, IGFBP2, TNFRSF1A, KIF23, TOP3B, BCL10, NR0B1, HNRNPK, BMP4, GALNT12, EDC3, PRKCI, RNF24, PTPRG, RBBP5, USP9X, ALDOA,
TTYH2, GRK6, ITPR3, CELSR3, IRX3, CDC14A, KDM5B, STK24, ZMIZ1, SORCS1, PIP5K1C, COL12A1, FOXP4, GFRA1, GADD45G, RUSC1, RNF150, DTNB, OSBPL6, SPIN1, BRSK1, NGDN, SLC2A12, VPS37D, TLE3,
AP1G2, UBR1, SIRT5, B4GALT6, TMC6, ETS2, TNFRSF12A, TWIST1, KLF15, CACNG2, CTDSP1, TOX3, LOXL1, BBX, RPP25, SESN3, CMTM8, JUN, WASL, PHF13, RYBP, VAMP4, C12orf57, KHSRP, RMI1,
RMND1, PHGDH, GNAI1, PPM1D, PCGF2, ST6GALNAC5, FEM1B, MXRA8, GALNT2, EVPL, CHD1, FBXW7, SH3RF3, TIMM8B, ETFB, PDP1, UNC5C, ERN1, OPTC, HEYL, PAX2, PPP1R9A, USP25, TGFBR3, ATP6V1B2,
STK39, TPBG, DLAT, RNF180, B3GNT8, MAGEB3, WEE1, ENPP1, FST, NDRG1, RNF138, RMND5A, ZMAT3, SPAG8, SOS1, MST1R, RASGRF1, VEZF1, CDH2, RNF135, FBXO3, RHOQ, KLF13, SH3RF2, UBE2E2,
SCRT1, CAVIN1, TPM4, ITPR1, DCBLD2, CELSR1, APEH, ERBB2, ARHGAP10, IGF2BP3, METRNL, NUDT4, BCOR, PPP2R2C, PTPN5, PFN2, GSPT1, VAMP8, PAN2, POGLUT2, KCTD14, GABRB3, SOCS3, POLN, CHD4,
NANS, VASN, ISLR, LDHB, C1QTNF12, BMPER, ZYX, NT5C2, DUSP23, PKNOX2, ARL5A, RAD54L2, SLC41A3, EFNB3, WBP4, OSBPL5, TRIM8, NOTCH3, SRF, UBE2V1, ABI2, TLX3, SRPK1, LSP1, TMEM106C,
KIF21B, NDFIP1, PLA2G12A, CRTC1, PNMT, EIF5A, CRTC3, GNB2, ARID3B, ADAMTS15, LRRN3, SMARCC1, KLF3, L1CAM, ZCCHC3, ATF2, CERK, SOCS2, BHLHE41, SNCAIP, RNF144B, PLXNB1, KLHL23, ZDHHC2, RBMS3,
FYTTD1, ADPRH, HOMER1, NHERF4, HOXB6, HEXIM1, MRPL55, CACNB3, TMEM126B, KLF16, KIF2A, ORC4, PDLIM4, ALMS1, HDLBP, LRRC4, DAAM2, DOCK4, RCOR1, PTPN1, OXCT1, SLC32A1, RELB, CLIC1, RPS20,
TUBB2B, ADGRG6, SNX9, NR1I2, MATR3, HOXA4, NTF3, LHX1, ZNF148, SYPL2, WNK1, SLC37A2, MOV10, MYBPC2, ORMDL3, CRTC2, TBC1D1, CGNL1, ELOVL6, BBC3, ZFC3H1, REST, CEMIP2, FZD8, VEGFA,
TENM4, NVL, TBL1X, TMTC2, MEF2D, METTL6, HMGA1, UBE2D3, BCAR3, GLDC, INPPL1, KCNS3, MAN2A1, PANK1, TYRO3, LRBA, CALM1, FOXG1, TBC1D16, RCC1L, HSP90AB1, PPP4R3A, RUNX1, DSTYK, UBE2R2,
UBAP2L, GPR45, PIP4P2, LMAN2L, PGAP3, WDR26, TUBA3C, LAPTM5, PIAS3, LPCAT4, KPNB1, FASN, ZBTB7A, S100A11, PDCD6IP, SRSF6, PJA1, SLC29A2, SIAH2, ARHGEF7, CHKA, BAZ2B, DIDO1, PBX2, RAI14,
ATP6V1F, PALM, METTL27, SCX, NES, CNOT4, CD151, HMG20B, THNSL2, HOXA2, ZFYVE1, HIC1, SBSN, SSTR3, TPP1, JUP, SAMD4A, HFM1, SETD7, HPCAL4, EIF4EBP1, BIN1, ATP8B1, SCNN1G, ATXN1,
EFNA1, FHOD1, SPSB4, KCNC2, ATOH8, PCDH7, ANP32B, MCAM, VGF, TOB1, EXOC6, GABARAPL1, AQP11, KDM2B, ASCL2, UGP2, SLC22A17, UBE3A, PPP1R3B, RASGRP2, ADGRB1, RNF139, ENAH, APRT, NFIB,
SLC4A3, FGFR2, LRFN4, UTP18, ETV6, APPBP2, FADS1, DPF3, RBPMS2, SEMA6A, DCAF5, HCAR1, MBOAT7, LARP6, PARD6G, CSNK1G1, LZTS2, TBL2, SVIL, ESYT1, MEGF9, SLC45A3, PPIA, ETS1, KCNS2,
TPM3, ZBTB7B, EFNA5, PCOLCE, ZFAND3, LARP1B, BNIP3L, BHLHE40, SIX5, CDH24, SATB1, ITGB1, ARID5A, CLTC, THBS1, OTX1, TRAPPC5, TMEM42, IGDCC4, LMX1B, TMEM38A, NFIL3, PPP2R5E, RHBDF1, ARHGEF10,
ZFAND5, TMEM132A, ARHGAP8, SOX4, CERT1, EML4, RBP1, IGF2, NPAS2, TBX3, SRSF7, FAHD1, SYNCRIP, MGAT4B, FGF16, PWWP2B, SUSD4, TCERG1L, TOMM20, PAXIP1, PTGIR, TFRC, LAMC1, MARCKSL1, SERPINF2,
CHML, SF3B3, BNIP3, VPS26B, B3GALT4, DLGAP3, GRINA, ANKS1A, PBX1, ZBTB46, SNAPC2, PTPRA, PIM2, FOXD2, PPP1R9B, CMTM3, DDX5, RBM39, CD24, ARF5, AEBP1, EP400, ADGRA2, PTGS1, INTS3,
ARHGEF2, GPC4, TBL1XR1, ECE1, PLEKHH3, AGO1, STK10, MAGI1, KCNJ5, DCUN1D4, FUS, FNDC3B, SFXN3, EHBP1, SKIL, UBE2T, DNM1, TRAPPC4, MAP7D1, FN3K, LCMT1, WWTR1, BCL2L11, P3H3, ASCL1,
GALNT11, MAPK3, SLC27A1, PLEKHA2, DNAJC17, ELP1, FOSL2, MINK1, EPAS1, SOX2, CEBPA, PRDX5, USP28, ATF3, TRPS1, SYN2, DOCK11, NPR2, GHR, ARHGAP18, AFF4, PTCH1, CSRNP1, RASA3, PLXDC2,
SLIT3, IGSF8, RASAL1, THUMPD3, IL10, FGF18, CTBP2, LRRN1, UBE2H, MBNL3, COL5A1, NTN1, NTN4, PDIA4, TRIM33, BAIAP2, ZFP28, GLRX, COL1A2, DUSP7, EPN3, ZMYM2, PIM3, SLMAP, PORCN,
TSC22D1, WSB2, ZFP36L2, MTSS1, DIRAS2, NID1, KDM3A, DYNC1LI2, DNAJB12, KCNJ8, POU2F2, DAB1, PDCD4, FOXE3, ETV5, GNB4, FGF20, XRN2, ZHX2, ANKRD40, MYO1C, ZDHHC20, SERINC2, CBX6, UBE2C,
COL18A1, SLC2A1, CDK19, TGFB3, ST3GAL5, NOTCH1, PRKCE, MARS2, FZD10, APP, TIAL1, SPRED2, TMEM121B, GOLM1, UCK2, TANC1, CBX3, SBNO2, SMAD3, LFNG, EPS15, SNAP29, IGF1R, FYN, LRCH1,
ABCD2, SENP8, CX3CL1, VASP, WBP1, TMEM53, CCNL1, HNRNPLL, ITGA5, NFATC4, HHAT, RPS6KA3, MED14, USP21, IRF3, TRPV4, DUSP4, UST, FRMD6, ZFP3, SOX12, NIN, ICOSLG, ZBTB14, PTGER1,
CDH22, FRZB, CENATAC, LHX2, RCE1, USF2, IGFBP6, SLC4A4, CD63, CNOT6, CDKN1C, ATP2B1, MYO7B, FCHSD2, ALCAM, FBXO6, LDAF1, PHF12, NR2F1, PEX19, RGMA, FBXL14, HOXD4, PDGFA, PLPP3,
RNPC3, FAF1, ADD3, FBXL19, FZD7, NR2F2, KCTD15, MRPL48, GAS1, NR4A1, TXNDC5, SOCS7, PDLIM7, MYCN, PURA, NCOA2, CCNT2, WIPI1, KPNA1, NXPH3, GALNT1, HMGA2, CRK, DCAF11, GKAP1,
PER1, SMAD4, IRS1, RALGPS2, RIMS2, MAPT, FAABTP, CLDN12, ABCC4, YPEL4, TBCC, GRIN2A, SUN1, RCHY1, CORO1B, RHOG, EIF2B4, LRP8, OGA, SSX2IP, ARF3, SSR3, FBLIM1, GABRA4, KCTD9,
VDAC1, PRRX1, TMEM164, IMPDH1, AXL, PFKL, GPD2, LONRF3, NCAM1, EVA1A, TNPO2, PYGO1, CACNB1, NCK2, UNG, EPB41L4A, SLC38A2, DUSP2, WDTC1, TRPM4, TNFRSF25, HK2, DNAJB5, ITPR2, PTK7,
WNT11, NCKAP1, SPA17, MAP4K4, PATZ1, MMS19, TJAP1, GABPB1, AJUBA, ACP6, FXYD6, PITX2, CNPY2, MIF4GD, BMP7, STAC3, MTF2, SRSF9, KIF5C, XYLT1, HECTD2, COL11A1, LMNA, RHEB, GALNT17,
NEO1, DDX11, NPDC1, GLUL, CTCF, SMPD3, NKX6-1, EGR1, PPP2R5B, DBI, DDX6, B4GALT2, CCDC102A, TBX15, CTDSPL2, CALCOCO1, ARPC5, ATXN2L, UAP1, SMURF2, ADAMTS18, ERLIN1, PEPD, SLC35F2, GPRC5A,
ADAM11, BCCIP, HPCA, AXIN2, PPT2, SLC25A39, GATD1, GPRC5C, IER2, WDR46, NAB2, DMPK, ALDH4A1, CBFB, HOXA6, DNAJA1, SLC6A9, BTG2, GAD1, SOX11, BACH2, DPYSL5, ACSS1, SCUBE3, FCHO1,
FERMT2, ING1, CYP46A1, TMEM11, COX5A, NFAT5, TEX2, CCND2, POU2F1, CARD10, NFIC, NCOR2, RALB, GSR, PI4K2A, CASP9, SLC35E1, ICAM5, PIGP, RSBN1, DKK1, RNF152, IL17RA, SYT12, GSTO1,
IRF2, AGPAT3, CXXC4, RAB11FIP5, SHOC2, KLHL26, USP16, USP5, PHLDB1, FXYD5, SERTAD4, DYNC2I2, HOXB4, SS18L1, TCF7L2, GALNT18, GRTP1, BCAT1, OSBPL9, BRD4, MFN1, AK3, PLEC, PRCP, FGFR3,
MAP3K12, LOXL3, RALGDS, TCP11L2, KLC2, GTF2I, COL27A1, AP1S3, DLL1, HAS2, USPL1, PDPN, PITPNC1, ORC3, RARA, GABBR1, RHPN2, PLEKHF1, H1-10, RIC8B, FGF11, JDP2, IRX2, PPIC, GJB5,
LDLRAD3, KAT7, RAB38, ITPRID2, PPARGC1B, HSPA12B, DUSP6, MPP2, CERS6, SEMA3E, PRR15, GOLPH3, DPY19L3, INPP5F, KISS1R, LRP1, TCP11L1, IFNGR2, ACTR10, ARL6IP6, MBNL1, GALNT7, YWHAZ, H3-3A, ANAPC5,
CDK5R1, C1QTNF7, FOXO3, PIP4K2C, ESRP1, RASL10B, CPD, TAC1, ADAMTS19, EDA, SHISA5, SLC25A5, HOXA10, MAPK1, OAF, PNKD, RORC, CD302, NSG1, NCDN, SEMA6D, COBLL1, PRR14, MLLT3, WWC1,
PUM1, SGTB, TMEM35A, MSH6, HOXD3, PAN3, INO80, KANK2, CRHR1, SIX4, PITPNA, ST6GALNAC6, SPHK1, TMEFF1, TGFB1, ZBTB7C, MARK4, DLK2, CLEC11A, SLC30A1, SIAE, NR4A2, MAT2B, SLC30A3, MACROH2A2,
HS3ST3B1, UBE2E1, PFKP, FOXO4, CLOCK, DACH1, CD72, LY6H, RND1, AP2A1, MGAT3, LASP1, USP1, RCBTB1, GPR146, ANP32A, CNOT6L, RHOBTB3, GGNBP2, LUC7L2, MOB1A, PIK3R3, SRC, VMA22, ST8SIA2,
SEMA3F, PTGR3, STAU1, METTL9, TRO, PTEN, ATP11A, DRC8, TSPAN5, CIITA, NRF1, HNRNPL, DYRK2, SMAD7, SOCS1, LLGL1, FOXL1, DDX50, SKAP2, PLXNA2, NUAK1, NBL1, AHDC1, SIX2, NACC2,
ARNT2, PAFAH1B3, KLF6, TRIM3, CLCF1, DEDD, PCM1, CDH11, PRKACA, DHX35, FIGN, CACNA2D1, NHERF1, HSPB8, INTS6, SDCBP, SATB2, WNK4, SMYD3, MAGED1, ECHDC3, SRSF10, CYP1B1, XPO1, ZBTB1,
PGM2L1, MPP3, STAC2, SLC12A4, ILF3, ST3GAL6, KCNA1, ING2, REV3L, PPP1R1A, CLMN, PIM1, SERTAD1, RCC2, ITPKA, PAIP2, RBM4B, RIPK3, CASP2, LMBRD1, FAR1, VIPR1, EXTL2, TEAD3, AP4S1,
AGAP1, NHERF2, ADAMTS4, ZC3H7A, PADI2, TBC1D10A, CDKN1A, HIVEP2, SH3BP1, XPR1, HADHB, ACTG1, PRKAR1A, VAMP2, CRIM1, DSCR8, LCORL, POU4F1, YAP1, PTN, RBM26, MAPK12, CIC, BRD2, POMP,
RABEPK, CRY2, CGGBP1, G6PC3, GNG12, SMS, GTPBP6, DR1, MRC2, BCAM, POGZ, FBXO32, PHC1, BOC, CACNA1A, PLAT, PPP3CA, RSPO1, DDR1, NR2F6, SLC8A2, INTS6L, AFTPH, SMARCA2, NEDD4,
PRSS12, LCK, TRAP1, RAP2A, PTBP3, MGAT1, PCBP4, R3HDM1, RAI1, GAB1, TNS2, TMEFF2, MAPRE3, HOXD11, MLLT1, SLC35B2, HSD11B2, NCOA7, PTPN9, ORAI1, PSIP1, PDE10A, IGF2BP2, MTDH, ATP5MC1,
RSPH1, ARVCF, TRIM46, ZFYVE21, NANOS1, NRDC, IGSF9, SH3TC2, CACNA1H, GPR176, PHF10, LRRC8B, RPS10, ANXA5, CBX4, CSNK1G3, KCTD11, LNPEP, USP11, PLXDC1, CRYZL1, PIK3R1, PTER, TRPC4, GPD1,
SLC25A19, ZC3H13, ZFHX3, PTH1R, BCAT2, PPFIBP1, MAPK9, LGR6, B3GNT2, CCR10, PRPF40B, ASXL1, CSDC2, EEF2K, PIAS4, GLI3, ACTN1, SLAIN1, MSI2, WDR1, DBP, TUSC3, COL4A5, KIF1A, ELF1,
INSM1, KAT2B, RAB3A, LPP, SLC9A2, PPP1R1B, ZFP36L1, TOMM34, KLHL2, LMO4, SELENOM, PTOV1, FADS3, LBX2, TLE1, UBTF, SLC4A2, RAVER2, NAA15, PDZD4, TTL, SOD3, RBPMS, TAX1BP3, YRDC,
RCOR3, CTF1, COL13A1, RFC5, CAMK2G, WIPF2, KREMEN2, LRRC3, TSPAN4, RASA4, MOS, CCHCR1, TNKS, SMAD6, ADORA1, DCTN6, RTKN, CRCT1, SP4, LRRC42, SCAMP1, DKK2, ZFYVE19, KCNK3, CCDC69,
VAC14, SLC25A37, OVOL1, KCNA3, JAG1, PLIN3, PRKAR1B, CNN3, OXR1, IKZF2, HIPK2, PTPRVP, U2AF2, ENPEP, STAG1, ROBO2, TBX2, WWC2, PAG1, FJX1, TEX264, ATP11C, MAP3K1, TRIM62, MLLT10,
TGIF2, ABCF2, MOB3B, NPTN, SPCS1, ANO6, ZFP36, HELLS, RCN1, OLFML2A, MIX23, ITGA3, RND3, JPH1, DEK, WNT1, YEATS4, HOXC9, GIT1, FZD4, PGPEP1, EED, RREB1, ASIC4, PLEKHG2,
SIPA1
